Abnormal Maxilla Morphology MP:0000455
Mus musculus, Enrichr library MGI Mammalian Phenotype Level 4 2024

Set type: genes associated with a phenotype
Resource: http://www.informatics.jax.org/

Genes (58):
Fgfr3, Dlx2, Bmp7, Chtop, Chd1, Tcof1, Ednra, Pak1ip1, Ccnd1, Pitx2, Sirt1, Eps8l3, Gsc, Apaf1, Slc38a10, Satb2, Ostm1, Ift140, Daam2, Ift57, Nedd4, Cyb561, Dlx6, Abhd5, Smoc1,
Shh, Foxi3, Rbbp7, Rspo2, Lrrk1, Gli3, Cask, Ide, Ror2, Hipk2, Tfap2a, Dcaf15, Dlx5, Ttc28, Tmem107, Rpgrip1l, Cbfb, Fam20c, Lyn, Setd5, Pkdcc, Nisch, Ybx1, Col1a1, Spred1,
Ryk, Cdon, Wdr19, Dnase1l2, Kat14, Vax1, Insig1, Sp8
